# ZNF628 (zinc finger protein 628)

Organism: Homo sapiens
Source: ChEA3 tissue library, hematopoietic
Content: genes co-expressed with the factor in samples of this tissue

Co-expressed genes (300):
DCAF15 UBALD1 ANAPC2 ZNF598 HNRNPL DNM2 DOHH HSF1 ZNF768 REXO1 FBRS PNPLA2 PRRC2A ZNF865 CIC HNRNPUL1 CSNK1G2 ATXN2L KLF16 PRR12 INPPL1 ERF NDOR1 SF3A2 PPP1R12C
SCAF1 FURIN ZNF653 PPAN-P2RY11 BAG6 CLASRP MAZ RP11-958N24.1 MIB2 PLEKHM2 INTS1 TMEM259 PPP6R1 MTA1 PKN1 RAB1B RAVER1 GRK2 TRAF7 PPP1R9B TSC22D4 U2AF2 NELFB FZR1 GNB2
PBX2 KHSRP CLCN7 NEURL4 ABHD17A RP11-1212A22.1 ZNF316 TELO2 ARHGEF2 ARHGDIA RNF169 RALY PKD1P1 AKT1 ATXN7L3 USF2 SDF4 NOP53 FBXL19 GSK3A SF1 RAB35 HDAC10 SBNO2 ZNF787
LRCH4 NCOR2 WDTC1 ZNF777 KDM5C SUN2 CHPF2 SBF1 UBE2M RAB5C SCRIB ILF3 SRRM2 PFKL CAPN15 MARK2 CEP131 MAF1 PCNX3 ABHD16B PIEZO1 MGAT4B SART1 ZNF219 RBM42
ESRRA ARHGAP33 ARHGEF1 DGKZ RGCC TLE5 LMF2 CNOT3 GRK6 EEF2 ARFGAP1 RPS2 RAB40C BRD2 ARHGAP4 DOT1L JUND ACTN4 FMNL1 MAPK8IP3 MBD6 PTBP1 SH3BP5L TMEM102 CICP14
LTB4R2 LENG8 USP19 SPI1 SENP3 SNRNP70 APH1A SNAPC2 EIF4H NPEPL1 MIDN ZC3H3 PNPLA6 NACC1 JUNB MYH9 KIFC2 SCYL1 MAP7D1 CLPTM1 KMT2D TGFB1 BOP1 FLNA DAZAP1
FBRSL1 STRN4 CYBA ACADVL PARP10 PPP1R15A ZDHHC8 CHMP4B RNF166 PTPN23 HNRNPUL2-BSCL2 ARHGAP45 H1-10 DPP7 TEPSIN TBC1D9B DVL1 ELK1 EFHD2 CTC-281F24.5 OGFR PCSK4 LRFN4 CPSF1 DDX39B
ZBTB7B SLC75A1 ACAP3 USP20 CARM1 MEF2D KCNK7 PGAP6 MAN2B1 GMIP MID1IP1 PCBP1 CCDC106 GNB1 INO80E DDX54 HDGF EHBP1L1 AC005943.2 KLF13 UNC13D TRIM28 USP5 SKIC2 PRR7
ZBTB12 KCNAB2 SPATA2L CSK CHERP FKBP8 TYK2 SSBP4 YKT6 POLR2A CALM3 GRINA UPF1 RIN3 ELF4 CSRNP1 MAP3K11 NRROS EMD BTBD2 MTA2 RP11-343C2.11 RASAL3 SREBF1 TP53I13
SRCAP SH3BP1 PHRF1 LAMP1 ACIN1 POM121 OR9G1 RP11-61G24.1 NSMF BSNDP3 GTPBP6 CTD-2542C24.9 LIMD2 AC092421.1 RP11-496I2.4 CTD-2302A16.2 CSNK1D RHOT2 RP11-360K13.2 WDR81 ARL8A IMPDH1 FBXW5 PRKCSH TNRC18
NOP9 RPS2P5 ZMIZ2 MKNK2 SLC2A4RG CAPN1 ARHGEF18 FABP9 GNAI2 PAICSP7 ISY1-RAB43 GANAB MAFK SF3A1 CHD3 SLC38A10 FOXO4 RASGRP2 GATAD2A PPP3R1 CARD9 ZYX LEMD2 OSBPL5 NUCB1
SH3GLB2 GRAMD4 IER2 RARA HCFC1 RPL28 MYO9B UBE2S CYP4F9P EGLN2 PSMD3 OR2AT2P MYO15B SLC4A2 RNF44 HMG20B NUMA1 CCAR2 LSM14B ATP13A1 KLHL17 ULK1 LASP1 NFKBIL1 RAD1P2
